Structure: socket cell
Species: Caenorhabditis elegans
Database: Alliance of Genome Resources curated wild-type expression
Description: An interfacial epithelial cell which forms a distal cap on a sheath cell to bind the sheath of a sensillum to the neighboring hypodermis, via adherens junctions. There is often a narrow opening through the socket from the exterior into the sheath channel, allowing ciliated dendrites to be exposed to the external environment. The socket cell functions similarly to a glial cell.
Identifier: WBbt:0005750
Parent terms: is a interfacial epithelial cell; is a accessory cell
Child terms with annotated genes: spicule socket cell (4); amphid socket cell (43); phasmid socket cell (24); ADE socket cell (2); CEP socket cell (5); IL socket cell (16); OL socket cell (15); PDE socket cell (7)

Genes expressed here (26):
- arx-2 (Actin-related protein 2): (Nematoda Life Stage, expression assay) PMID:27834345
- bas-1 (Aromatic-L-amino-acid decarboxylase): (Nematoda Life Stage, in situ reporter) PMID:24915976
- cat-2 (Biopterin-dependent aromatic amino acid hydroxylase family profile domain-containing protein;Tyrosine 3-monooxygenase): (Nematoda Life Stage, in situ reporter) PMID:24915976
- crp-1 (Cdc-42 Related Protein): (Nematoda Life Stage, in situ reporter) PMID:15659649
- daf-6 (SSD domain-containing protein): (Nematoda Life Stage, in situ reporter) PMID:19339602
- dex-1 (Dendrite extension defective protein 1): (dauer larva Ce, in situ reporter) PMID:30409788; (L2d larva Ce, in situ reporter) PMID:30409788
- djr-1.2 (Glutathione-independent glyoxalase DJR-1.2): (Nematoda Life Stage, in situ reporter) PMID:22523093
- dop-1 (Dopamine receptor 1): (Nematoda Life Stage, in situ reporter) PMID:14568548
- ets-4 (Transcription factor ets-4): (Nematoda Life Stage, in situ reporter) PMID:11175356; (Nematoda Life Stage, in situ reporter) PMID:20862312
- F21G4.1 (Solute carrier organic anion transporter family member): (Nematoda Life Stage, in situ reporter) PMID:25611510
- flp-15 (FMRF-Like Peptide): (Nematoda Life Stage, in situ reporter) PMID:15236235
- gly-18 (GLYcosylation related): (Nematoda Life Stage, in situ reporter) PMID:11744632
- lin-26 (Transcription factor lin-26): (Nematoda Life Stage, immunohistochemistry) PMID:8787733
- lst-1 (Lateral signaling target 1 protein): (Nematoda Life Stage, in situ reporter) PMID:18629017
- mocs-1 (Molybdenum cofactor sulfurase): (Nematoda Life Stage, in situ reporter) PMID:26239292
- nhx-3 (putative Na(+)/H(+) antiporter nhx-3): (Nematoda Life Stage, in situ reporter) PMID:12021279
- rga-2 (Rho GTPase-activating protein 20): (Nematoda Life Stage, in situ reporter) PMID:17537791
- rgba-1 (Defensin-like protein): (Nematoda Life Stage, in situ reporter) PMID:29120414
- rhy-1 (Regulator of hypoxia-inducible factor 1): (Nematoda Life Stage, in situ reporter) PMID:16980385
- sin-3 (Paired amphipathic helix protein sin-3): (Nematoda Life Stage, in situ reporter) PMID:17506990
- slt-1 (Slit homolog 1 protein): (Nematoda Life Stage, in situ reporter) PMID:11604136
- srp-2 (Serpin domain-containing protein): (Nematoda Life Stage, in situ reporter) PMID:14739286
- srp-6 (Serpin domain-containing protein): (Nematoda Life Stage, in situ reporter) PMID:17889653
- unc-6 (Netrin unc-6): (Nematoda Life Stage, in situ reporter) PMID:20382828
- wrk-1 (Ig-like domain-containing protein): (Nematoda Life Stage, in situ reporter) PMID:17027485
- wsp-1 (CRIB domain-containing protein): (Nematoda Life Stage, expression assay) PMID:27834345

Further genes annotated to more specific terms (75):
aak-2, aakg-4, aakg-5, abt-4, adt-2, ahr-1, alr-1, ant-1.4, argk-1, bus-18, dbl-1, dpy-14, dpy-31, egl-17, egl-19, enol-1, F25H8.21, F44A2.3, gon-14, grd-15, grl-10, grl-12, grl-17, grl-2, grl-6,
gsp-4, hlh-29, igdb-2, inx-12, inx-13, inx-5, inx-8, itr-1, itx-1, lev-8, lin-44, lite-1, mab-31, mask-1, mir-235, mls-2, nas-37, nhr-67, npr-10, pdfr-1, pezo-1, pnc-1, pqbp-1.1, ptr-10, rcan-1,
rhr-1, rig-1, ser-3, snf-12, srab-8, srh-270, srsx-30, sru-19, sta-2, tba-9, tbb-4, ten-1, tkr-1, top-1, trak-1, unc-129, unc-33, unc-53, unc-7, unc-73, wrt-5, wrt-6, ZK792.4, ztf-16, ztf-6
